Organism: Mus musculus
Source: miEAA, GO Annotations indirect mature

microRNAs (37):
- mmu-miR-132-3p
- mmu-miR-467f
- mmu-miR-7b-5p
- mmu-miR-702-3p
- mmu-miR-324-3p
- mmu-miR-223-3p
- mmu-miR-34b-5p
- mmu-miR-1192
- mmu-miR-665-3p
- mmu-miR-1195
- mmu-miR-30e-5p
- mmu-miR-3089-5p
- mmu-miR-17-5p
- mmu-miR-1930-5p
- mmu-miR-466f-3p
- mmu-miR-9-5p
- mmu-miR-329-3p
- mmu-miR-495-3p
- mmu-miR-136-5p
- mmu-miR-362-3p
- mmu-miR-804
- mmu-miR-466q
- mmu-miR-26a-5p
- mmu-miR-181a-5p
- mmu-miR-669c-3p
- mmu-miR-124-3p
- mmu-miR-23a-3p
- mmu-miR-374b-5p
- mmu-miR-539-5p
- mmu-miR-200b-3p
- mmu-miR-362-5p
- mmu-miR-429-3p
- mmu-miR-369-3p
- mmu-miR-297a-5p
- mmu-miR-3064-3p
- mmu-miR-23b-3p
- mmu-miR-200c-3p

microRNA set: nuclear periphery (GO:0034399)
